Organism: Homo sapiens
Source: Harmonizome dataset WikiPathways Pathways 2024
Set type: pathway
Association: protein-pathway associations from curated pathways
Measurement: association by literature curation

Genes (125):
SRSF2, RNGTT, CD2BP2, CSTF2T, CLK2, RBM17, SFSWAP, SNRPA, PRP4K, SF3A3, DNAJC8, FUS, SMC1A, SRSF4, SFPQ, XRN2, SRPK2, NONO, SF3B4, HNRNPH1, SUPT5H, TRA2B, HNRNPAB, SUGP1, PPM1G,
SNRPA1, HNRNPH2, CDC40, SNRPD1, HNRNPL, TMED10, CPSF4, HNRNPM, CLK4, CLASRP, DHX8, SNRPB, PTBP2, NXF1, HNRNPD, RBM5, U2AF1, DHX16, HNRNPU, SF3B3, SRSF9, SF3B1, CLP1, DDX1, SRSF10,
SNRNP70, PABPN1, SNRPD2, DDX20, SRP54, PRPF8, SF3B2, RBMX, TXNL4A, DHX9, SRRM1, SRPK1, NCBP1, SNU13, SNRNP40, CPSF1, NUDT21, HNRNPA1, PTBP1, LSM2, CELF1, PRPF3, CLK1, SNRPD3, METTL3,
U2AF2, SNRPE, PAPOLA, PRPF4, RNMT, LSM7, SRSF7, PRPF40A, PRMT2, CLK3, SNRPB2, SF3A2, SRSF5, SREK1, SUGP2, SNRPN, HNRNPR, RNPS1, CELF2, CSTF2, PHF5A, POLR2A, SF3B5, NCBP2, RBM39,
EFTUD2, SRSF1, SF3A1, DHX15, CSTF1, CELF4, PSKH1, YBX1, CPSF2, SNRPF, SPOP, SRSF6, PRMT1, HNRNPA2B1, DICER1, SRSF3, DHX38, SNRPG, PRPF6, HNRNPC, CPSF3, PCBP2, HNRNPK, PRPF18, CSTF3

Gene list: mRNA processing
Any process involved in the conversion of a primary mRNA transcript into one or more mature mRNA(s) prior to translation into polypeptide. (Gene Ontology, GO_0006397)
Link: https://www.wikipathways.org/pathways/WP411.html
